Gene list: Meningocele
Species: Homo sapiens
Database: Harmonizome dataset DisGeNET Gene-Disease Associations
Link: https://www.disgenet.org/browser/0/1/0/C0025299
Set type: disease
Association: gene-disease associations curated from genetic association studies
Measurement: genetic association by data aggregation from genome-wide association and other genetic association studies

Genes (11):
A1CF, ASIP, ASPA, ASPM, ATG5, C3, CSF2, LAMC2, MNX1, NOTCH3, ROPN1L
